Organism: Mus musculus
Source: Enrichr library MGI Mammalian Phenotype Level 4 2024
Set type: genes associated with a phenotype
Resource: http://www.informatics.jax.org/

Genes (49):
- Psap (prosaposin)
- Fam161a (family with sequence similarity 161, member A)
- Ercc8 (excision repaiross-complementing rodent repair deficiency, complementation group 8)
- Gjc2 (gap junction protein, gamma 2)
- Npc1 (NPC intracellular cholesterol transporter 1)
- Sod1 (superoxide dismutase 1, soluble)
- Scarb2 (scavenger receptor class B, member 2)
- App (amyloid beta precursor protein)
- Gns (glucosamine (N-acetyl)-6-sulfatase)
- Cers6 (ceramide synthase 6)
- Slc6a8 (solute carrier family 6 (neurotransmitter transporter, creatine), member 8)
- Tspan2 (tetraspanin 2)
- Grn (granulin)
- Tnfrsf1b (tumor necrosis factor receptor superfamily, member 1b)
- Wwox (WW domain-containing oxidoreductase)
- Chsy1 (chondroitin sulfate synthase 1)
- Nxnl1 (nucleoredoxin-like 1)
- Htt (huntingtin)
- Slc33a1 (solute carrier family 33 (acetyl-CoA transporter), member 1)
- Mfsd8 (major facilitator superfamily domain containing 8)
- Mapt (microtubule-associated protein tau)
- Slc20a2 (solute carrier family 20, member 2)
- Ndufs4 (NADH:ubiquinone oxidoreductase core subunit S4)
- Ercc2 (excision repair cross-complementing rodent repair deficiency, complementation group 2)
- Zfp106 (zinc finger protein 106)
- Atp1a3 (ATPase, Na+/K+ transporting, alpha 3 polypeptide)
- Rho (rhodopsin)
- Drd2 (dopamine receptor D2)
- Hgsnat (heparan-alpha-glucosaminide N-acetyltransferase)
- Impg2 (interphotoreceptor matrix proteoglycan 2)
- Ogg1 (8-oxoguanine DNA-glycosylase 1)
- Clcn7 (chloride channel, voltage-sensitive 7)
- Trib2 (tribbles pseudokinase 2)
- Cx3cr1 (C-X3-C motif chemokine receptor 1)
- Slc25a46 (solute carrier family 25, member 46)
- Tardbp (TAR DNA binding protein)
- Ppt1 (palmitoyl-protein thioesterase 1)
- Vps35 (VPS35 retromer complex component)
- Slc9a6 (solute carrier family 9 (sodium/hydrogen exchanger), member 6)
- Csf1r (colony stimulating factor 1 receptor)
- Cd40lg (CD40 ligand)
- Ercc6 (excision repair cross-complementing rodent repair deficiency, complementation group 6)
- Lrrk2 (leucine-rich repeat kinase 2)
- Plp1 (proteolipid protein (myelin) 1)
- Mdga2 (MAM domain containing glycosylphosphatidylinositol anchor 2)
- Arsg (arylsulfatase G)
- Scyl1 (SCY1-like 1 (S. cerevisiae))
- Hsd17b4 (hydroxysteroid (17-beta) dehydrogenase 4)
- Rsph9 (radial spoke head 9 homolog (Chlamydomonas))

Gene set: Microgliosis MP:0008918
